large ribosomal subunit (GO:0015934)
Caenorhabditis elegans, WormEnrichr library Coexpression Predicted GO Cellular Component 2018

Set type: genes predicted for the term from their co-expression with genes already linked to it

Genes (114):
abcf-3 act-5 alkb-1 asg-2 bcat-1 C18B2.5 C53H9.2 cct-7 cpz-2 cyc-2.1 cyn-1 cyn-3 daf-31 dap-3 ech-7 etfb-1 haf-4 haf-9 K02D10.1 kat-1 lec-5 lon-1 mdh-1 mpk-2 mrpl-22
mrpl-38 mrps-12 mrps-18B ndab-1 ndua-7 nduf-6 nduv-2 nlt-1 pyp-1 R07E3.1 R119.3 R31.2 rack-1 romo-1 rpl-10a rpl-10L rpl-11.1 rpl-11.2 rpl-13 rpl-13A rpl-14 rpl-15 rpl-17 rpl-18 rpl-18A
rpl-19 rpl-21 rpl-22 rpl-23 rpl-23A.1 rpl-23A.2 rpl-24 rpl-26 rpl-27 rpl-27A rpl-28 rpl-29 rpl-3 rpl-30 rpl-31 rpl-32 rpl-34 rpl-35 rpl-36 rpl-36A rpl-37.2 rpl-38 rpl-4 rpl-5 rpl-6
rpl-7 rpl-7A rpl-8 rpl-9 rplp-0 rplp-1 rps-10 rps-11 rps-12 rps-13 rps-14 rps-15 rps-15A rps-16 rps-18 rps-19 rps-2 rps-20 rps-21 rps-23 rps-26 rps-27 rps-27A rps-29 rps-3
rps-3A rps-4 rps-5 rps-7 rps-8 rps-9 rpsa-1 taco-1 tba-4 timm-23 tpi-1 ubq-2 Y53G8AR.8 zip-3
